# Wolman Disease

Organism: Homo sapiens
Source: Enrichr library DisGeNET
Set type: genes associated with a disease
Resource: https://www.disgenet.org

Genes (10):
- CAT (catalase)
- XPR1 (xenotropic and polytropic retrovirus receptor 1)
- HLA-L (major histocompatibility complex, class I, L (pseudogene))
- LIPA (lipase A, lysosomal acid type)
- CEL (carboxyl ester lipase)
- NCAM1 (neural cell adhesion molecule 1)
- ABCA1 (ATP binding cassette subfamily A member 1)
- LIPF (lipase F, gastric type)
- CES1 (carboxylesterase 1)
- CHIT1 (chitinase 1)
